Iminoglycinuria
Homo sapiens, Enrichr library Rare Diseases AutoRIF Gene Lists

Set type: genes associated with a disease
Resource: https://amp.pharm.mssm.edu/geneshot/

Genes (16):
ACE ACE2 AGXT2 BAD CTNS NAT2 NUCLEOLIN SIT1 SLC15A1 SLC36A1 SLC36A2 SLC36A4 SLC6A18 SLC6A19 SLC6A20 SLC7A9
